Organism: Saccharomyces cerevisiae
Source: TFLink, small- and large-scale evidence

Targets (129):
ADH1 ADY2 AEP3 AIM23 ATG10 ATO2 AVT1 BET1 BTS1 CCE1 CDC10 CFD1 CIT3 CMC1 COG7 COX16 CSE2 CTR3 DCV1 DNL4 ECM15 ECM23 ECM9 EFM5 EMC6
EPS1 ERG26 ERP2 FCY21 FLO1 FOX2 FUR4 GAL1 GAL10 GGA1 HAM1 HED1 HIS1 HIT1 HKR1 HSK3 HTL1 HUR1 HYM1 IDP3 ILM1 IMD2 IRC22 IST3 KIN3
LDB16 LIN1 LOC1 LOT6 LSO1 MAC1 MAF1 MET14 MHO1 MIC19 MPP6 MRPL31 MRPL38 MRPL39 MRX12 NCA2 NIC96 NOP16 NUP60 OCA6 ORC3 OSH6 OSH7 PAC2 PAU18
PCL2 PEX31 PFA4 PGU1 PLB2 POA1 POL31 POL32 POL4 PRM3 QDR2 REC104 RFC2 RPC17 RPL4B RPP2B RRP6 RTT109 SGN1 SMA1 SND2 SPC1 SPO1 SRT1 STF2
STP22 SWD1 SYS1 TCD1 TEN1 TFC3 TIM9 TMA20 TPC1 TRX3 TSR3 TY1A-A TY1A-DR5 TY1A-LR4 TY1A-OR TY1B-DR5 TY1B-OR UGA2 UIP5 URA2 URM1 VIK1 VMA9 YCP4 YFH7
YOX1 YPT7 YRF1-5 YRF1-6

Transcription factor: SMC1 (cohesin subunit SMC1)
